ammonium channel activity
Candida parapsilosis CDC317, Gene Ontology annotations

Enables the energy-independent facilitated diffusion of ammonium through a transmembrane aqueous pore or channel.

Identifier: GO:0008519
Parent terms: is a channel activity
Aspect: molecular function
Evidence codes: IEA electronic annotation

Genes annotated directly (1):
- CPAR2_208050 (uncharacterized protein): enables, IEA
